positive regulation of calcium ion import across plasma membrane
Mus musculus, Gene Ontology annotations

Any process that activates or increases the frequency, rate or extent of calcium ion import across plasma membrane.

Identifier: GO:1905665
Synonyms: up regulation of calcium ion import across plasma membrane; up-regulation of calcium ion import across plasma membrane; upregulation of calcium ion import across plasma membrane
Parent terms: is a positive regulation of calcium ion import; is a positive regulation of calcium ion transmembrane transport; is a regulation of calcium ion import across plasma membrane
Regulates: positively regulates calcium ion import across plasma membrane
Aspect: biological process
Evidence codes: IDA direct assay; IEA electronic annotation; ISO sequence orthology; ISS sequence or structural similarity; NAS non-traceable author statement

Genes annotated directly (13):
- Agtr1a (angiotensin II receptor, type 1a): involved in, ISO; IEA
- Ppp3cc (protein phosphatase 3, catalytic subunit, gamma isoform): involved in, NAS PMID:17640527
- Akap5 (A kinase anchor protein 5): involved in, NAS PMID:17640527
- Adrb2 (adrenergic receptor, beta 2): involved in, ISO
- P2rx5 (purinergic receptor P2X, ligand-gated ion channel, 5): involved in, ISO; IEA
- P2rx1 (purinergic receptor P2X, ligand-gated ion channel, 1): involved in, ISO; IEA
- Adrb1 (adrenergic receptor, beta 1): involved in, ISO
- Ppp3ca (protein phosphatase 3, catalytic subunit, alpha isoform): involved in, NAS PMID:17640527
- Ppp3cb (protein phosphatase 3, catalytic subunit, beta isoform): involved in, NAS PMID:17640527
- Ppp3r2 (protein phosphatase 3, regulatory subunit B, alpha isoform (calcineurin B, type II)): involved in, NAS PMID:17640527
- Grm6 (glutamate receptor, metabotropic 6): involved in, ISS; IEA; ISO
- Ms4a1 (membrane-spanning 4-domains, subfamily A, member 1): involved in, IDA PMID:14688067
- Ppp3r1 (protein phosphatase 3, regulatory subunit B, alpha isoform (calcineurin B, type I)): involved in, NAS PMID:17640527

Complexes and other annotated entities (7):
- Calcineurin-Calmodulin complex, beta-R2 variant: involved in, NAS PMID:17640527
- Calcineurin-Calmodulin-AKAP5 complex, alpha-R1 variant: involved in, NAS PMID:17640527
- Calcineurin-Calmodulin-AKAP5 complex, alpha-R2 variant: involved in, NAS PMID:17640527
- Calcineurin-Calmodulin-AKAP5 complex, beta-R1 variant: involved in, NAS PMID:17640527
- Calcineurin-Calmodulin-AKAP5 complex, beta-R2 variant: involved in, NAS PMID:17640527
- Calcineurin-Calmodulin-AKAP5 complex, gamma-R1 variant: involved in, NAS PMID:17640527
- Calcineurin-Calmodulin-AKAP5 complex, gamma-R2 variant: involved in, NAS PMID:17640527
